Organism: Xenopus tropicalis
Source: Gene Ontology annotations
Aspect: biological process
Evidence codes: IEA electronic annotation

Genes annotated directly (1):
- htatip2 (HIV-1 Tat interactive protein 2): acts upstream of or within, IEA

GO term: obsolete alpha-amino acid biosynthetic process
OBSOLETE. The chemical reactions and pathways resulting in the formation of an alpha-amino acid.
Identifier: GO:1901607
Synonyms: alpha-amino acid anabolism; alpha-amino acid biosynthesis; alpha-amino acid formation; alpha-amino acid synthesis
